Mesenchymal cell, Undefined, Pancreatic Cancer
Mus musculus, CellMarker 2.0

Cell Ontology: CL:0008019
Papers: The previously uncharacterized lncRNA APP promotes prostate cancer progression by acting as a competing endogenous RNA. International journal of cancer 2019 (PMID 31107971)
Tissue: Undefined
Condition: Pancreatic Cancer

Marker genes (2):
- Cdh2 (cadherin 2): experiment (PMID 31107971)
- Vimentin: experiment (PMID 31107971)
